Organism: Aspergillus nidulans FGSC A4
Source: Gene Ontology annotations
Aspect: biological process
Evidence codes: IBA biological aspect of ancestor

Genes annotated directly (1):
- argB (ornithine carbamoyltransferase argB): involved in, IBA

GO term: L-citrulline biosynthetic process
The chemical reactions and pathways resulting in the formation of L-citrulline, N5-carbamoyl-L-ornithine, an alpha amino acid not found in proteins.
Identifier: GO:0019240
Synonyms: citrulline anabolism; citrulline biosynthesis; citrulline formation; citrulline synthesis
Parent terms: is a amino acid biosynthetic process; is a non-proteinogenic amino acid biosynthetic process
